Disease: eyelid disease
Species: Drosophila melanogaster
Database: Alliance of Genome Resources disease annotations
Description: An adnexa disease that is located in the eyelid.
Identifier: DOID:530
Synonyms: eyelid diseases
Parent terms: is a skin disease; is a eye disease
Child terms with annotated genes: ptosis (18); Barber-Say syndrome (1); familial isolated trichomegaly (1); cryptophthalmia (1); blepharophimosis (5); ectropion (1); eyelid benign neoplasm (1); blepharospasm (2); vitreous disease (8)
Evidence codes: IEA electronic annotation

Associated genes (1):
- croc (crocodile): implicated via orthology, IEA based on FOXC2 (Hsa)

Further genes annotated to more specific terms (35):
- Act42A (Actin 42A)
- Act57B (Actin 57B)
- Act5C (Actin 5C)
- Act79B (Actin 79B)
- Act87E (Actin 87E)
- Act88F (Actin 88F)
- amos (absent MD neurons and olfactory sensilla)
- Arp53D (Actin-related protein 53D)
- arr (arrow)
- ato (atonal)
- betaTub56D (beta-Tubulin at 56D)
- betaTub60D (beta-Tubulin at 60D)
- betaTub85D (beta-Tubulin at 85D)
- betaTub97EF (beta-Tubulin at 97EF)
- bnl (branchless)
- brm (brahma)
- Cat (Catalase)
- CatB (Catalase B)
- CG15818 (uncharacterized protein)
- CG43366 (uncharacterized protein)
- CG5087 (uncharacterized protein)
- Dop1R1 (Dopamine 1-like receptor 1)
- enok (enoki mushroom)
- Grip (Glutamate receptor interacting protein)
- kto (kohtalo)
- lectin-22C (lectin-22C)
- ntc (nutcracker)
- p120ctn (p120 catenin)
- PHDP (Putative homeodomain protein)
- Pvf1 (PDGF- and VEGF-related factor 1)
- slp1 (sloppy paired 1)
- Spn85F (Serpin 85F)
- sws (swiss cheese)
- twi (twist)
- Wnt10 (Wnt oncogene analog 10)
